Early round spermatids, Testicle
Homo sapiens, singleCellBase

Papers: scRNA-seq Profiling of Human Testes Reveals the Presence of the ACE2 Receptor, A Target for SARS-CoV-2 Infection in Spermatogonia, Leydig and Sertoli Cells
Tissue: Testicle

Markers, PMID 32283711 (3):
LDHC, PTTG1, PLK1
